unpg (unplugged)
Drosophila melanogaster, TFLink, small- and large-scale evidence

Targets (127):
Acbp1, ACSL1, Alp12, Amun, Atg2, bbx, betaggt-I, bin3, Boot, brwl, Cad96Cb, CCT8, CG10555, CG10584, CG11357, CG1142, CG12093, CG13085, CG13501, CG14968, CG1635, CG16812, CG18476, CG1907, CG2961,
CG30051-RC, CG3009, CG30349, CG31232, CG32017, CG32243, CG33691-RB, CG34355, CG3961, CG42353, CG42354, CG43736, CG4497, CG4572, CG4686, CG4927, CG6891, CG7386, CG8079, CG8142, CG8531, CG9147, CG9216, CG9921, chas,
chif, Chro, Coprox, cu, D19A, Dh31-R, Dh31-R-RA, Dic1, did, Drat, Dsp1, DUBAI, Dus2, E23, eIF2Bbeta, Elp6, Fbw5, Fbxl4, Fhos, Fkbp14, for, Fur1, Gmd, Hex-A, HmgZ,
Hsc70-5, htk, Idh3g, Keap1, Kif3C, koko, l(2)gd1, l(2)k01209, Liprin-beta, Mgstl, Mgstl-RA, Mkk4, Moe, mRpL23, mRpL24, mRpL41, nej, nkd, Nup37, Pax, Pax-RF, ph-d, ph-d-RB, ph-p, Piezo,
Polr3E, Poxm, prtp, rdgB, Reps, RluA-1, RpL22, RpS15, RpS27, shop, Sin-RC, sip2, sip2-RC, sip2-RD, Sk2, Ski6, SLIRP2, Sox102F, Ssl1, Tina-1, Tmem18, UbcE2H, Ucp4A, Ugalt, Vps33B,
Vps36, Wdr37
